3-methylglutaconic aciduria with deafness, encephalopathy, and Leigh-like syndrome
Homo sapiens, Rat Genome Database disease ontology annotations

A 3-methylglutaconic aciduria that has material basis in homozygous or compound heterozygous mutation in the SERAC1 gene on chromosome 6q25.3.

Identifier: DOID:0110001
Synonyms: 3-methylglutaconic aciduria type 6; 3-methylglutaconic aciduria type VI; MEGDEL; MEGDEL syndrome; MGCA6; SERAC1-RELATED DISORDER
Parent terms: is a autosomal recessive disease; is a 3-methylglutaconic aciduria; is a syndrome; is a Leigh disease; is a Deafness
Evidence codes: IAGP association of genotype and phenotype; ISS sequence or structural similarity

Genes annotated directly (1):
- SERAC1 (serine active site containing 1): IAGP from ClinVar; IAGP from OMIM; IAGP from ClinVar PMID:16199547; 7 more
